# lipodystrophy

Organism: Homo sapiens
Source: Alliance of Genome Resources disease annotations
Evidence codes: IAGP association of genotype and phenotype; IEA electronic annotation; IEP expression pattern

A connective tissue disease that is characterized by marked reduction, absence, and/or the redistribution of adipose tissue.

Associated genes (9):
- CCL2 (C-C motif chemokine ligand 2): marker, IEP PMID:16697654
- AGPAT2 (1-acylglycerol-3-phosphate O-acyltransferase 2): implicated, IAGP PMID:11967537
- PPARG (peroxisome proliferator activated receptor gamma): implicated, IAGP PMID:10622252
- EBF1 (EBF transcription factor 1): implicated via orthology, IEA based on Ebf1 (Mmu)
- MIPEP (mitochondrial intermediate peptidase): implicated via orthology, IEA based on Mipep (Mmu)
- BSCL2 (BSCL2 lipid droplet biogenesis associated, seipin): implicated via orthology, IEA based on seip-1 (Cel) | implicated, IAGP PMID:11479539
- LMNA (lamin A/C): implicated, IAGP PMID:12524233
- ATP6V0D1 (ATPase H+ transporting V0 subunit d1): implicated via orthology, IEA based on Atp6v0d1 (Mmu)
- LPIN1 (lipin 1): implicated via orthology, IEA based on Lpin1 (Mmu)

Further genes annotated to more specific terms (21):
ADRA2A CAV1 CAVIN1 CIDEC LIPE LMNB1 LMNB2 NOTCH3 PCYT1A PLAAT3 PLIN1 POMP PSMB10 PSMB11 PSMB4 PSMB5 PSMB8 PSMB9 PSMG2 TYROBP ZMPSTE24

Identifier: DOID:811
Synonyms: lipodystrophies
Parent terms: is a lipid metabolism disorder; is a connective tissue disease; is a Metabolic Skin Diseases
Child terms with annotated genes: proteasome-associated autoinflammatory syndrome (8); complete generalized lipodystrophy (6); partial lipodystrophy (12); mandibuloacral dysplasia type A lipodystrophy (1); mandibuloacral dysplasia type B lipodystrophy (1); lipoatrophic diabetes mellitus (1); Polycystic Lipomembranous Osteodysplasia with Sclerosing Leukoencephaly (1)
